Organism: Candidozyma auris
Source: Gene Ontology annotations
Aspect: biological process
Evidence codes: IEA electronic annotation

Genes annotated directly (2):
- B9J08_001667: acts upstream of or within, IEA
- B9J08_001693: acts upstream of or within, IEA

GO term: CMG complex assembly
The aggregation, arrangement and bonding together of a set of components to form the CMG complex, a protein complex that contains the GINS complex, Cdc45p, and the heterohexameric MCM complex, and that is involved in unwinding DNA during replication. The process begins when additional proteins (e.g. Cdc45 and Sld3) join the loaded, inactive double MCM hexamer at replication origins, and ends when Mcm10 triggers the separation of the Mcm2-7 double hexamers, forming two active CMG complexes.
Identifier: GO:0140529
Parent terms: is a DNA replication preinitiation complex assembly; part of nuclear cell cycle DNA replication initiation
